GO term: protein catabolic process
Species: Candida parapsilosis CDC317
Database: Gene Ontology annotations
Description: The chemical reactions and pathways resulting in the breakdown of a protein by the destruction of the native, active configuration, with or without the hydrolysis of peptide bonds.
Identifier: GO:0030163
Synonyms: cellular protein breakdown; cellular protein catabolic process; cellular protein catabolism; cellular protein degradation; protein breakdown; protein catabolism
Parent terms: is a macromolecule catabolic process; is a protein metabolic process
Child terms with annotated genes: protein quality control for misfolded or incompletely synthesized proteins (3); glycoprotein catabolic process (1); proteasomal protein catabolic process (14); modification-dependent protein catabolic process (38)
Aspect: biological process
Evidence codes: IEA electronic annotation

Genes annotated directly: acts upstream of or within, IEA (18):
SKP1, CPAR2_403290, PRE6, PRE10, UBR1, PRE9, PRE2, PRE3, PRE1, CPAR2_102250, PRE8, PIM1, PUP1, PRE5, PUP2, CPAR2_100380, PUP3, SCL1

Further genes annotated to more specific terms (33):
- CPAR2_100630 (ESCRT-II subunit protein)
- VPS27 (ESCRT-0 subunit protein)
- SNF7 (ESCRT-III subunit protein)
- RAD6 (E2 ubiquitin-conjugating protein)
- CPAR2_701190 (phosphatidylinositol-3-phosphate-binding ubiquitin-protein ligase)
- VPS36 (ESCRT-II subunit protein)
- UBC4 (E2 ubiquitin-conjugating protein)
- CDH1 (Cdh1p)
- HSE1 (ESCRT-0 subunit protein)
- CPAR2_205130 (ubiquitin-specific protease)
- CPAR2_405040 (uncharacterized protein)
- CPAR2_802090 (uncharacterized protein)
- VPS24 (ESCRT-III subunit protein)
- CDC48 (AAA family ATPase)
- VPS22 (ESCRT-II subunit protein)
- VPS4 (AAA family ATPase)
- UBP6 (ubiquitin-specific protease)
- NPL4 (Npl4p)
- VPS28 (ESCRT-I subunit protein)
- CPAR2_206310 (ubiquitin-specific protease)
- RTT101 (cullin)
- YUH2 (Yuh2p)
- CPAR2_405550 (uncharacterized protein)
- YDJ1 (type I HSP40 co-chaperone)
- CPAR2_212280 (polyubiquitin-binding protein)
- VPS2 (ESCRT-III subunit protein)
- CPAR2_400830 (putative ubiquitin-protein ligase)
- CPAR2_808590 (anaphase promoting complex subunit 2)
- CPAR2_603430 (ubiquitin-protein ligase)
- CPAR2_806460 (proteasome regulatory particle lid subunit)
- CPAR2_601390 (uncharacterized protein)
- VPS20 (ESCRT-III subunit protein)
- MNS1 (mannosyl-oligosaccharide 1,2-alpha-mannosidase)
